# PMC2945950__F2

Organism: Homo sapiens
Source: Harmonizome dataset PFOCR Pathway Figure Associations 2023
Set type: pathway

ERBB signaling pathway (Pathway Figure Optical Character Recognition, )

Genes (7):
- AR (androgen receptor)
- BTC (betacellulin)
- EGF (epidermal growth factor)
- JUN (Jun proto-oncogene, AP-1 transcription factor subunit)
- MTOR (mechanistic target of rapamycin kinase)
- NRG4 (neuregulin 4)
- SHE (Src homology 2 domain containing E)

Study: PMC2945950
Link: https://pfocr.wikipathways.org/figures/PMC2945950__F2.html
